Organism: Homo sapiens
Source: Rat Genome Database disease ontology annotations
Evidence codes: IAGP association of genotype and phenotype; IEP expression pattern; ISO sequence orthology

Genes annotated directly (7):
- ACE (angiotensin I converting enzyme): onset, IAGP PMID:21633717
- CRP (C-reactive protein): IEP PMID:15206651
- F5 (coagulation factor V): IAGP PMID:15043529
- GP1BA (glycoprotein Ib platelet subunit alpha): IAGP from OMIM; IAGP from ClinVar PMID:10089893; IAGP from ClinVar PMID:12038791; 2 more
- ITGB3 (integrin subunit beta 3): susceptibility, IAGP PMID:20162297
- MTHFR (methylenetetrahydrofolate reductase): susceptibility, IAGP PMID:20162297
- NTRK2 (neurotrophic receptor tyrosine kinase 2): treatment, ISO PMID:30273053

Disease: non-arteritic anterior ischemic optic neuropathy
An anterior ischemic optic neuropathy that is characterized by near-complete vision loss caused by acute ischemic damage to the optic nerve due to non-inflammatory small vessel disease.
Identifier: DOID:0050864
Synonyms: NAION; non-arteritic AION; non-arteritic anterior ischaemic optic neuropathy; nonarteritic anterior ischaemic optic neuropathy; nonarteritic anterior ischemic optic neuropathy
Parent terms: is a anterior ischemic optic neuropathy
